Disease: combined oxidative phosphorylation deficiency 42
Species: Xenopus tropicalis
Database: Alliance of Genome Resources disease annotations
Description: A combined oxidative phosphorylation deficiency that has material basis in homozygous or compound heterozygous mutation in the GATC gene on chromosome 12q24.31.
Identifier: DOID:0112118
Synonyms: COXPD42
Parent terms: is a autosomal recessive disease; is a combined oxidative phosphorylation deficiency
Evidence codes: IEA electronic annotation

Associated genes (1):
- gatc (glutamyl-tRNA(Gln) amidotransferase, subunit C): implicated via orthology, IEA based on GATC (Hsa)
